Organism: Homo sapiens
Source: miEAA, GO Annotations indirect mature

microRNAs (49):
hsa-let-7a-5p, hsa-let-7b-5p, hsa-let-7c-5p, hsa-let-7d-5p, hsa-let-7e-5p, hsa-let-7f-5p, hsa-let-7g-5p, hsa-let-7i-5p, hsa-miR-100-5p, hsa-miR-1236-3p, hsa-miR-140-3p, hsa-miR-155-5p, hsa-miR-17-5p, hsa-miR-185-5p, hsa-miR-196a-5p, hsa-miR-196b-5p, hsa-miR-26b-5p, hsa-miR-34b-3p, hsa-miR-375-3p, hsa-miR-4254, hsa-miR-4279, hsa-miR-4306, hsa-miR-4428, hsa-miR-4434, hsa-miR-4458,
hsa-miR-4500, hsa-miR-4516, hsa-miR-4644, hsa-miR-4659a-3p, hsa-miR-4659b-3p, hsa-miR-4662a-3p, hsa-miR-4668-5p, hsa-miR-4691-5p, hsa-miR-4789-5p, hsa-miR-4793-5p, hsa-miR-490-3p, hsa-miR-5003-3p, hsa-miR-513b-3p, hsa-miR-5192, hsa-miR-5196-3p, hsa-miR-5703, hsa-miR-619-3p, hsa-miR-627-3p, hsa-miR-6792-3p, hsa-miR-6875-3p, hsa-miR-6881-3p, hsa-miR-877-3p, hsa-miR-942-5p, hsa-miR-98-5p

microRNA set: molybdopterin cofactor binding (GO:0043546)
